GO0000028 ribosomal small subunit assembly
Mus musculus, miEAA, miRWalk GO mature

microRNAs (1):
- mmu-miR-1a-3p
